Organism: Dictyostelium discoideum
Source: Gene Ontology annotations
Aspect: biological process
Evidence codes: IMP mutant phenotype

Genes annotated directly (1):
- svkA (STE20 family protein kinase): involved in, IMP PMID:9582328

Further genes annotated to more specific terms (4):
racE, pakA, DDB_G0284065, fttB

GO term: positive regulation of cell division
Any process that activates or increases the frequency, rate or extent of cell division.
Identifier: GO:0051781
Synonyms: up regulation of cell division; up-regulation of cell division; upregulation of cell division
Parent terms: is a positive regulation of cellular process; is a regulation of cell division
Regulates: positively regulates cell division
Child terms with annotated genes: positive regulation of cytokinesis (5)
